# ciliary transition zone assembly

Organism: Canis lupus familiaris
Source: Gene Ontology annotations
Aspect: biological process
Evidence codes: IEA electronic annotation; ISS sequence or structural similarity

The aggregation, arrangement and bonding together of a set of components to form a ciliary transition zone.

Genes annotated directly (2):
- CCDC66 (coiled-coil domain containing 66): involved in, IEA; ISS
- CEP290 (centrosomal protein 290): involved in, IEA

Identifier: GO:1905349
Synonyms: cilial transition zone assembly; cilial transition zone formation; ciliary transition zone formation; cilium transition zone assembly; cilium transition zone formation
Parent terms: is a cellular component assembly; part of cilium assembly
